# intracellular membrane-bounded organelle

Organism: Candida tropicalis MYA-3404
Source: Gene Ontology annotations
Aspect: cellular component
Further genes annotated only to more specific terms: 686
Evidence codes: IEA electronic annotation

Organized structure of distinctive morphology and function, bounded by a single or double lipid bilayer membrane and occurring within the cell. Includes the nucleus, mitochondria, plastids, vacuoles, and vesicles. Excludes the plasma membrane.

Genes annotated directly (2):
- CTRG_01413 (cation diffusion facilitator family transporter): located in, IEA
- PDA1 (pyruvate dehydrogenase (acetyl-transferring) subunit E1 alpha): located in, IEA

Identifier: GO:0043231
Synonyms: intracellular membrane-enclosed organelle
Parent terms: is a membrane-bounded organelle; is a intracellular organelle
Child terms with annotated genes: nucleus (434); mitochondrion (125); vacuole (30); endoplasmic reticulum (51); Golgi apparatus (27); cis-Golgi network (4); microbody (16); intracellular vesicle (23)
